Organism: Rattus norvegicus
Source: Alliance of Genome Resources disease annotations
Evidence codes: IEA electronic annotation

Associated genes (1):
- Ampd2 (adenosine monophosphate deaminase 2): implicated via orthology, IEA based on AMPD2 (Hsa)

Disease: pontocerebellar hypoplasia type 9
A pontocerebellar hypoplasia that is characterized by progressive microcephaly, spasticity, seizure and brain atrophy, has material basis in autosomal recessive inheritance of mutation in the AMPD2 gene.
Identifier: DOID:0060278
Synonyms: PCH9
Parent terms: is a pontocerebellar hypoplasia
